Relations of Homo sapiens PPP1R14BP3 in curated interaction databases, through Pathway Commons

PPP1R14BP3 interacts with TRIM25 (BioGRID) [PMID 29117863].